Organism: Homo sapiens
Source: DGIdb

Targets (11):
- CYP2D6 (cytochrome P450 family 2 subfamily D member 6 (gene/pseudogene)): DTC
- PLA2G2A (phospholipase A2 group IIA): NCI
- GGT1 (gamma-glutamyltransferase 1): NCI
- KDM4A (lysine demethylase 4A): DTC
- CYP2C19 (cytochrome P450 family 2 subfamily C member 19): DTC
- CYP2C9 (cytochrome P450 family 2 subfamily C member 9): DTC, FDA
- CYP3A4 (cytochrome P450 family 3 subfamily A member 4): DTC
- PTGS2 (prostaglandin-endoperoxide synthase 2): inhibitor; ChEMBL, GuideToPharmacology, TdgClinicalTrial
- BAZ2B (bromodomain adjacent to zinc finger domain 2B): DTC
- CYP1A2 (cytochrome P450 family 1 subfamily A member 2): DTC
- PTGS1 (prostaglandin-endoperoxide synthase 1): inhibitor; ChEMBL, GuideToPharmacology, TEND

Compound: PIROXICAM-BETA-CYCLODEXTRIN
